Organism: Danio rerio
Source: ZFIN single-gene phenotypes, by affected structure or process
Aspect: zebrafish anatomy

Genes whose perturbation gives this phenotype (4):
- gba1 (glucosylceramidase beta 1): (inclusion body increased amount) gba1<sh391/sh391> (TL) ZDB-PUB-150918-13
- hdac1 (histone deacetylase 1): (decreased amount) hdac1<b382/b382> ZDB-PUB-070827-25
- rnaset2 (ribonuclease T2): (lysosome increased size) rnaset2<umc4/umc4> ZDB-PUB-110110-15
- tsc2 (TSC complex subunit 2): (mislocalised) tsc2<vu242/vu242> (AB) ZDB-PUB-101027-19

Further genes annotated to more specific terms (203):
adcy8 adrb1 adrb2b ahctf1 ahi1 alcama alcamb anln ap1s1 ap4s1 apobb.1 appb ascl1a ascl1b atg4da atoh7 atoh8 atxn7 aus auts2a boc brd brd2a cacng2a cacng2b
camk2a casp3a casp9 casr ccnk ccsapb cct5 cdh11 cdh2 cdh4 cdk1 cdk10 cfap298 cfdp1 chaf1b chd7 chm cnnm4b col4a5 col4a6 crb1 crb2a csf1ra cybb cyfip1
cyfip2 dab1a dagla dcc dctn1a dfd disp1 dla dll4 dolk drd4a dusp2 dusp6 dzip1 egr1 epb41l5 espn etfa evx1 evx2 ext2 extl3 fbln5 fbxo5 fkrp
fmn2b fmr1 fut8a fzd3a gata2a gata3 gjd1a gjd2a gjd2b gli1 gli2a glra4a gmds gna guca1c hes4 hoxb1a hoxb1b hsf1 ift54 igf1ra igf1rb insm1a irx1a isl1a
islr2 kcnab2b kif11 kif5aa kifbp klf8 lama1 lamb1a lamc1 lfng lhx2b lingo1b mapk14a marcksl1a marcksl1b med13b mib1 mif mmp14a mob4 mycbp2 myoc myrf nbeaa ndr2
neo1a nkx2-9 nkx6-1 nop56 notch1a npc1 nrg1 olfm1a olig2 pard3ab pard6gb park7 pbx4 pigk pik3ca pik3cd pkd2l1 pknox1.1 polr3b pomt1 prdm12b prim1 prmt8b psen1 psen2
ptch2 ptf1a qtman rab11fip4a racgap1 rb1 reln rgs4 robo2 robo3 rtn4a rtn4b sacs scrib sec13 sigmar1 sil1 slbp slc12a5b slc16a2 slc17a6b slc25a46 slc26a2 slc35b2 slc6a9
slit1a smo snx14 spg11 ssbp1 sspo stub1 sulf2a tal1 tal2 tcf7l1b tenm3 tjp1b top2b ube3d vangl2 vldlr vps11 vps41 vps4a washc5 wdr36 wfs1a wfs1b woe
zdhhc17 znf644a znhit3

Phenotype: CNS neuron (sensu Vertebrata)
Identifier: ZFA:0009067
Synonyms: CNS neurons (sensu Vertebrata)
Parent terms: is a neuron
Child terms with annotated genes: granule cell (9); Purkinje cell (16); CNS interneuron (84); retinal ganglion cell (111)
